GO term: 3-deoxyglucosone dehydrogenase (NAD+) activity
Species: Mus musculus
Database: Gene Ontology annotations
Description: Catalysis of the reaction: 3-deoxyglucosone + H2O + NAD+ = 2-dehydro-3-deoxy-D-gluconate + 2 H+ + NADH.
Identifier: GO:0106373
Parent terms: is a aldehyde dehydrogenase (NAD+) activity
Aspect: molecular function
Evidence codes: IEA electronic annotation; ISO sequence orthology; ISS sequence or structural similarity

Genes annotated directly (2):
- Aldh1a7 (aldehyde dehydrogenase family 1, subfamily A7): enables, ISO
- Aldh1a1 (aldehyde dehydrogenase family 1, subfamily A1): enables, ISS; IEA; ISO
